Organism: Homo sapiens
Source: Enrichr library Rummagene signatures
Set type: gene sets mined from supplementary tables of open-access papers
Resource: https://rummagene.com/

Labelled up (941):
ACSBG1, COL14A1, PLAUR, ARHGAP17, MDFI, MAGEA11, TNS1, KLF2, SIRT5, MAP4K1, AMT, TNIP1, LPCAT4, CEBPD, ST6GALNAC2, PTX3, TPPP, GPR25, STBD1, PDE8A, SQSTM1, TCF15, HR, HSF4, APOL4,
CGB8, PMEPA1, MAGEA9B, CNPY3, TASL, PLD2, GPC1, PTGER1, S100A6, RARA, AP3B1, ASPA, PLP1, REM1, MFAP2, ZNF219, C1S, CACNA1A, PUS1, IFI27L2, AAAS, PRX, LAGE3, HIPK2, GPR17,
PTCRA, HOXC8, SSNA1, C2, VSIG4, ADCY3, APOBEC3H, MAGEA2, PPAN, CD248, TACC1, TBL1Y, ANXA2, CCDC106, VPS37C, GAA, CHPF2, TRPC4AP, ATOSB, DMPK, TMEM214, CENPO, TRMT2A, POLG, FUT7,
TFPI, NRN1, ZFTRAF1, DAB2, ZYX, PLCH2, LPIN2, CAVIN3, CYP1B1, LILRA2, CLEC3B, APOL2, ZNF205, CLCC1, ARMC6, C2CD2, EPS8L1, CRH, AKR1C4, FAM3A, PFKL, A2M, BRF1, TLE2, TMEM109,
TNXA, PAK4, TNFRSF1B, C3, TSPO, TFDP2, IFI27, NIBAN1, EPHB4, TCAP, THY1, CYP11B1, EMD, CGB2, SLC7A8, PNKP, TBKBP1, GRIK5, PTMS, ADM, UBA7, CD79A, MMP19, FGF18, MAP6D1,
IPPK, FOXJ1, ESRRA, ZCCHC24, ITIH5, PTGDS, ZNF580, PTPRZ1, MUC1, ANKRD2, MRTFA, APRT, L1CAM, FDXR, TNFRSF13B, TNFRSF10C, UCN, PAMR1, ZNF592, UNC45A, VPS4A, CFLAR, ARVCF, BCAS1, SCO2,
PRELP, SASH1, DDX60, TCIRG1, PLAU, ACACB, MAPK8IP2, ERP44, MBP, SH3BGRL3, FURIN, PDGFRA, SERPINA3, CD7, SH2B1, TNFRSF1A, IGFBP4, TAC3, DHRS3, SIRT2, SCAMP2, VGF, GRB14, EGFR, TPBG,
S1PR4, HNRNPUL2, NR4A3, LRCH4, DELE1, SPHK2, PDPK1, USP36, FXYD2, ST6GAL1, CALD1, NR2F2, ZGPAT, AKR1C3, ITGB8, STAR, SP110, TENT5A, NCAPH2, ANXA2P2, PPT2, CFH, NEFH, NTHL1, LEPROT,
IGSF9B, RAB5C, PLPP3, VPS37B, EMP1, DENND2B, DAXX, HS1BP3, LTA, GSK3A, RPS6KB2, A4GALT, HLA-DRB1, MORN1, RGS11, MMP14, NOTCH1, FOSL2, POLR2L, ITGA7, FMOD, PIM1, VPS11, CFAP410, SYNGR1,
METRN, HDAC7, GOLGA2, KLF9, SLC25A10, STC2, MAP1A, HHAT, UBTF, ANG, GPR27, NRIP2, CFI, PLOD3, MAP1B, PTPN6, SOX10, SRPX, SRCAP, FAS, GSTT1, FAM114A1, IKBKB, FOXC1, FGL2,
PMP2, FKBP11, SOD3, NBL1, BRWD1, FGFR2, CXCL3, SDK2, GNL1, CH25H, CHPF, CCDC71, MRPL28, LILRB2, NME4, MATK, NFIC, MAGEA1, COL7A1, STK11, C7, WDR46, SLC6A8, MUC5AC, GAS2L1,
FLNB, LILRB1, CBR1, HAMP, TMEM92, RARRES2, FOLR3, WARS1, ARID5B, CD2BP2, STC1, EGFL7, CIZ1, MAGEA10, H2AC8, CGA, ARHGAP19, EFEMP2, NECTIN2, SLC39A8, SFXN3, PIEZO1, ROM1, PLLP, RIN1,
GPR162, HK2, SAMHD1, SMAD6, LIMCH1, DNAJC4, ID3, AXL, TFR2, ARID5A, BST2, IFT122, RCN1, TRIM17, NRXN3, RIPK4, SPACDR, RGP1, CNN1, RHOG, IKBKG, LILRA3, PALM2AKAP2, TNXB, PCDH9,
APOBEC3D, PCSK5, FBXW12, KCTD12, DUSP3, AGPAT2, PMM2, HLA-DRB5, TPSB2, ZNF384, IFITM1, ADARB1, LILRA1, BORCS6, ADH1C, GANAB, TMEM121, PLEK, RFX2, PDGFB, GNB3, TNS4, ITPR3, PAOX, INF2,
APOL1, XPC, KLF5, KLHL21, CABP1, PER1, ASGR2, IGFBP6, ANGPTL7, ACTN4, POMT2, TNFRSF10B, FADS3, MYO6, KANK3, NNMT, RGL1, TECR, APOBEC3F, ENDOD1, B4GALT1, TRIM3, UBE2G2, NBN, SHARPIN,
DTX3, LAMB2, PLPPR2, CDH4, AEN, RNASE1, ACP6, ST3GAL4, SCARA3, ZDHHC14, RBCK1, RNF167, ARHGEF1, EGLN2, EFEMP1, DOK2, PXDC1, ADH1A, PTGES2, GDF15, SKAP2, CCL2, DNM1, CC2D1A, TBX2,
SLC50A1, TPSAB1, CRLF1, CD70, ENG, IL13RA1, NPFFR1, GGT5, CD74, EMP3, PTAFR, SEMA3B, RNF121, FBLN2, PICK1, NOL6, CEBPE, C1R, MAGEA4, PLEC, B4GALT4, ACP5, OXCT2, ITGA6, MAGEA2B,
FERMT2, CADM4, CXCL2, ABLIM1, SLC38A12, UNC119, AKR1C1, PITX3, USP5, DPEP3, GPC3, IFI44L, C1QA, GPX3, RXRA, LIMS2, MIA, RELN, CFD, MLXIPL, G6PC3, PAF1, FZR1, NFATC4, TUT1,
SEMA6C, CDKN2B, CGB1, SYT5, IFITM2, PLTP, PRRX2, CDC42BPA, WNT10B, CDKN1A, LHB, MAL, ARMC9, TNFRSF10D, MAT1A, FXR2, FOXP3, TK2, LILRB5, XYLT2, PGGHG, MPZ, PENK, KRT8, PA2G4,
ITSN1, PALLD, THBS1, ALLC, ARHGAP45, ZNF536, MAGEA9, ACSM5, LRP3, ACAP1, CALCA, OLFML3, CAVIN1, SLC35D2, FILIP1L, TTC1, S100B, BACE2, MAP1S, ATF5, WLS, CGB5, VEGFB, B4GALT7, HAUS5,
TSPAN8, PHGDH, GBP2, AAMDC, CHRNA2, HDLBP, CSF1, ADGRB1, PPME1, ADAMTS1, ZNF444, NCOR2, ARHGAP15, ADRA2C, SNTB2, ANXA11, PSME1, TPCN1, OCEL1, LMTK1, TMC6, CHST8, TLX2, RBM17, HLA-DMA,
IFI44, APOD, SPTBN4, FBXO2, FLNA, APOL3, RIPOR1, ESRP2, LDB3, GP1BB, RAB3IL1, LIME1, CCDC9, LUM, MAP2K3, EPN1, SDC4, ARG1, EMP2, TNPO2, NPR2, ATG2A, TTLL3, PKMYT1, UBAP2L,
NRXN1, KCNA6, USF2, PDCD1, PLSCR3, MYL10, FBN1, HRH3, CRP, MTR, DDX27, TPP1, CD79B, MED12, PSD, MX1, CORT, HSPG2, TGFBR3, EMILIN1, GALT, ZFP36, DUSP5, AKR1C2, TPM4,
TBL1X, IGFBP5, CDH19, ABCB6, VSTM4, ATP8B1, DLG4, GIT1, CASP9, RGS16, MSI1, MVD, RHBDF1, THAP3, SYNJ2, MYOT, TFE3, LILRA4, TBXA2R, MEX3D, KLF4, NR4A2, THOC1, MIER2, ASB6,
ITGAL, NLGN3, VAMP5, IFITM3, XAF1, ALDH1A2, PSEN2, KCNS1, IGF2, DUSP8, LILRA6, YIF1A, FUZ, ARHGEF15, CCND3, MRPS34, TCOF1, CEND1, SFRP4, PDZRN3, SYNPO, GRIN1, OGFR, FSTL3, DYNC2I1,
TNRC6B, SNPH, FKBP2, EVX1, GADD45B, TNFRSF10A, DHX34, SLC67A1, H2AC4, SMO, AKAP13, STARD3, CCN2, MICALL2, WIPI1, GSDMD, CCND2, PDE4A, CLU, TERT, BEST1, CRYAB, MAGEA3, THBD, ZMIZ2,
PRRC2A, TFAM, GBP3, NR4A1, AMN, CTDSP1, SP100, SFTPC, ANGPTL4, PRSS23, FLRT2, SOCS3, PLAAT3, CLCN7, ADAM23, TNFRSF12A, ARHGEF6, ANXA1, TUBA4A, POU6F1, ARFGAP1, COPZ2, CXCL1, GRWD1, TTC38,
ERBB3, MICOS10-NBL1, SH3PXD2A, NABP2, CDH15, IL1R1, B9D1, INHBA, CD151, HLA-DRB3, FKBP8, MX2, CNPY4, TM7SF2, FMNL1, MYO9B, TMEM140, HSD17B14, SETD1A, SNCA, RANBP3, TGIF2, ISG15, TSPAN4, IQCC,
TST, CCN1, KIFC3, HOXB3, TRMU, SELPLG, STOM, AVPI1, IFI27L1, YBX3, MAP4, TP53I11, GPR107, NUP93, CLPTM1, MYBPC3, MAGEA12, CTSO, SPON2, MOCS1, IGFLR1, AGAP2, TXNRD2, SST, TMEM59L,
TRADD, GLP1R, IGF1, PHF1, GAS7, USP6, NAB2, FXYD1, NDRG2, BBC3, HEPH, CXCL14, MYL9, CDK10, IL1RN, MYOF, PIDD1, HTRA1, ELAVL3, CSF3, S100A10, MAPRE3, BIN3, MRC2, GBP1,
SPOCK2, MEF2D, DNAJB1, SERPING1, CRISPLD2, PCYT1B, TRPV6, STAT6, MFGE8, SRRM2, PPP6R1, PPL, KNOP1, CSPG4, EFNB1, ICOSLG, GSK3B, MAPKAPK2, CPNE7, NAGLU, OTUB1, NDST1, CTDSPL, RNF19A, DOK1,
SLC15A3, SUN2, FOLR2, ZNHIT2, TRMT61A, GRIP2, SPDEF, LTB4R, CELF3, GNAI2, ECHDC2, SPTBN1, PNMA3, SERPINF1, PDGFRL, ATP10B, PTPA, ZNF787, CARD10, ITGB7, KANK2, DDX31, MAGEA6, SLC4A7, WNT11,
ENO3, GOLIM4, SSPN, COL11A2, MAPK8IP3, ATF3, LTB4R2, DOHH, KIF1C, MT1X, PDPK2P, CAPN3, NR0B1, ADAP1, KIF1A, LTBP3, PLCD1, SRPX2, DAPK3, SMOX, DKKL1, CCDC22, S100A4, THBS4, REST,
MOSPD3, GMPS, KLHL3, UGCG, NHLH2, PDLIM4, PITPNC1, TULP3, E2F1, FOXO1, RDH16, NFKBIA, LTBP4, HCFC1R1, GPM6B, IBSP, RHAG, RECQL4, PBX2, PARD6A, TAF15, LAMA2, COL16A1, FMO2, HLA-DRB4,
SERTAD2, SYNGR2, FRMD4A, COL9A3, SLC12A9, TNFRSF14, STX4, ARHGDIA, THBS3, APOBEC3B, RAB31, PPARD, PVR, LMNA, CSNK1D, SPAG8, KCNQ1, MAGEA8, NPR1, TWF2, CGB3, USP32, NPEPL1, ETV4, MT3,
AHNAK, MAPK12, FOXO4, GSN, TRAPPC9, MYH9, ARHGEF10, PNPLA2, SLC35C1, ITGB4, TGFBI, TFAP2A, CYP11B2, PPP2R5B, TMEM63A, CHRNB2, PTGES, RNPEPL1, BAG3, COL5A3, APOBEC3G, AEBP1, TENM4, NOD1, MXRA8,
ARAP1, CPEB1, SYDE1, CIDEB, MT2A, FLII, PLCE1, CORO7, ADH1B, ATXN2L, FGFR1, EML3, DEDD, MBD2, TPMT, NT5C, IGFALS, EPHX1, MAFF, TIMP3, STARD13, ZSWIM8, SNAPC2, RUNX1, CDKN2A,
DCN, CEBPB, FST, SCNN1A, HCN2, PPAN-P2RY11, CRABP2, ATP1A2, CGB7, DYRK1B, MAMLD1, INSIG1, ABCA8, MMP2, HPGD, TSPYL2

Gene list: PMC3766266-1476-4598-12-70-S2.xlsx-DePreter 14 Up-Gene ID
Study: PMC3766266
